Organism: Mus musculus
Source: MSigDB 2026.2.Mm, GO molecular function

Members (185):
Lgr4, Lrpap1, Defb34, Cfh, Gpnmb, Mpo, Fgf10, Alk, Ndnf, Grem2, Gns, Jchain, Ecm2, Fbln7, Prss34, Hmgb1, Hrg, Liph, Ccn1, Ang6, Shh, Pglyrp1, Tlr2, Tgfbr3, Rpl22,
Itgam, Lpl, Tpsb2, Prss57, Ccn5, Efemp2, Ptch1, Fgfr1, Dpysl3, Pcsk6, Pla2g5, Ccl2, Prnp, Mamdc2, Clec3b, Vegfa, Nod2, Tgfbr2, Lipi, Gfra2, Nrtn, Slit3, Cfhr4, Mmp7, Rspo2,
Pcolce, Defb15, Adgre5, Reg3g, Impg1, Ptprs, Adamts1, Ptn, Fgfr4, Nell2, F2, Ctsg, Furin, Ccdc80, Lysmd3, Tnxb, Col25a1, Mstn, Aplp1, Col13a1, Adamtsl5, Bsph1, Mdk, Reg3b, Fbn1,
Chrd, Cxcl10, H1f1, Ang, Aoc1l3, Hbegf, Ang5, Extl2, Crispld2, Col23a1, Bmp7, Pla2g2d, Spock2, Ighm, Adamts15, Postn, Serpine2, Dmbt1, Aoc1, Bmp4, Cfhr2, Tnfrsf11b, Abi3bp, Ptprc, Fgf12,
Slit1, App, Aplp2, Bsph2, Ltf, Fgf14, Cma2, Mcpt9, Igfals, Ccn4, Nod1, Ccn2, Ccl5, Col5a1, Gzmk, Trem2, Rtn4r, Zg16, Pdcd5, Rtn4rl1, Hdgf, Sfrp1, Adamts5, Ang2, Apob,
Smoc1, Apoa5, Rpl29, Vit, Fgfrl1, Pglyrp4, Reg4, Pglyrp3, Ccn6, Hsd17b12, Tgfbr3l, Slit2, Eng, Rspo1, Pcolce2, Prelp, Aoc1l1, Zfp207, Elane, Aoc1l2, Serpinc1, Dcn, Lamc2, Apoe, Nav2,
Thbs3, Thbs1, Spock3, Adgrg1, Eva1c, Twsg1, Smoc2, Hk1, Reg3d, Col11a1, Thbs4, Pglyrp2, Fgf7, Tmem184a, Vtn, Bgn, Ppia, Egflam, Fgfbp3, Comp, Ang4, Ccn3, Rspo3, Cxcl13, 2300002M23Rik,
Fgf1, Agrn, Ambp, Lipc, Col5a3, Impg2, Colq, Selp, Nell1, Pf4

Set: GOMF_GLYCOSAMINOGLYCAN_BINDING
glycosaminoglycan binding
Exact source: GO:0005539
